Organism: Aspergillus nidulans FGSC A4
Source: Gene Ontology annotations
Aspect: biological process
Evidence codes: IEA electronic annotation

Genes annotated directly (1):
- idi1 (isopentenyl-diphosphate delta-isomerase IDI1): involved in, IEA

GO term: dimethylallyl diphosphate biosynthetic process
The chemical reactions and pathways resulting in the formation of dimethylallyl diphosphate.
Identifier: GO:0050992
Synonyms: dimethylallyl diphosphate anabolism; dimethylallyl diphosphate biosynthesis; dimethylallyl diphosphate formation; dimethylallyl diphosphate synthesis; dimethylallyl pyrophosphate biosynthesis; dimethylallyl pyrophosphate biosynthetic process
Parent terms: is a phospholipid biosynthetic process; is a dimethylallyl diphosphate metabolic process
